# PMC8365519-Data Sheet 3.XLSX-up-Symbol

Organism: Homo sapiens
Source: Enrichr library Rummagene signatures
Set type: gene sets mined from supplementary tables of open-access papers
Resource: https://rummagene.com/

Labelled up (552):
ZC3H15, EIF3M, PLS3, TOMM20, CHMP2B, FANCL, GTF2H2C_2, C4B_2, VPS26A, AMIGO2, NXPE3, PHLDA1, SRP54, RPS17, RASSF8, F3, ARL8B, IMPA1, KIF5B, LYST, MAT2B, CENPE, HSP90AA4P, TMEM123, PRKACB,
TMPO, DCUN1D1, SMIM15, KIF3A, CUL5, ATAD2, TBK1, HSPA1B, IER3, FGD4, UBE2W, SERF1B, HIPK1, EIF1AX, CREB1, B4GALT6, PLK2, SGO2, LRPPRC, P4HA1, SMCHD1, PDE4D, GADD45A, HMMR, CMPK1,
MZT1, PIKFYVE, TICRR, ITM2B, PGM2L1, CEP83, PPP1CB, DSG2, CHD9, SMARCA5, HNRNPUL2, CRYBG3, TNF, STK38L, TPT1P8, CCDC14, CLOCK, RHOQ, FXR1, UBA3, APPBP2, TWSG1, MAL2, SOS2, YOD1,
TOP2B, GLO1, CCDC18, ZFYVE16, UHRF2, HLTF, NOMO1, RND3, EIF5B, TRAM1, NUCKS1, MLLT10, SACK1D, SCAF11, RAB14, SKP1, RAD50, SLK, CCDC117, AHCTF1, SMAD5, PTGES3, CCT8, RAB10, GALNT4,
RAB11A, AP1S2, SPDL1, SMC4, YES1, TRPM7, G3BP1, ZWILCH, NUDCD1, NACA, MPHOSPH10, CEP170, TNPO1, RAP2C, CCT6A, KIF18A, VPS13A, CCNT1, KIF21A, SERP1, HNRNPA3, MORC3, ANP32E, ZDHHC20, BRIX1,
DPY19L1, GPR180, FGFR1OP2, GTF2H2, NUCB2, TAF7, CENPF, RECQL, CCSER2, NFKBIZ, EIF3A, UBE2V2, ZNF638, THOC2, RAP1B, CNOT6L, BPTF, API5, TTC3, ERCC4, TCP1, CHORDC1, HACD3, TIA1, ASPH,
HSPH1, CANX, PRKAA2, RBM25, LRIF1, ACSL3, SETX, SAR1A, CENPK, LRRC58, RDX, BDP1, PDCD10, EEA1, POLR2J3, RHOB, LPGAT1, PICALM, CYB5R4, NAP1L1, POLR2J2, KIF20B, CIP2A, ELOVL5, G2E3,
HNRNPR, TRIP11, NAMPT, ACTR2, ZFP36L1, SANBR, INTS6, BNIP2, DUSP6, MPHOSPH9, CEBPZ, TPX2, EDEM3, TARDBP, PSMA4, ACAP2, USP37, SRSF1, KNL1, GNG12, PPP4R3A, DDX6, TRIM33, COMMD3-BMI1, DSTN,
ARHGAP11A, ARL6IP1, SPCS3, OTULIN, HSPA5, MCL1, RALGPS2, TOP2A, HSP90AA1, PTBP3, VBP1, AGPS, ANXA1, GPBP1, BTBD10, PMS1, RAP1BL, PRKAA1, NSF, BCLAF1, ATF2, LDHA, NAA50, DCK, CAMSAP2,
MSL1, TRA2A, CDK1, UBXN4, UBE2D3, BPNT2, EIF1AY, CCDC47, CLIC4, RABGGTB, FAM199X, GNAI3, NDC1, ATG12, DENR, FAM91A1, C4A, SSR1, PHF6, MOSPD1, SCYL2, BZW1, ESF1, PUM2, TTK,
KIAA0232, SEC11A, GHITM, AZIN1, TUT7, SMC2, TFRC, DEK, HERC4, SOS1, NIFK, ABCE1, HELZ, IER2, RBM41, GALNT7, DYNLT3, MOB1B, GMFB, ECT2, TWF1, DNAJC10, ZNF654, SPRY2, KTN1,
FOS, CXCL1, NFAT5, PCNP, ARMC1, SYCP2, HBEGF, RB1CC1, ADAMTS1, RAD21, HNRNPH3, FGF2, CCNB1, SLC20A1, ORC4, TMEM106B, PPP1CC, AP3S1, DNAJB1, SMC6, QSER1, CXCL2, PAPOLA, ASPM, YAP1,
NOMO2, PTPN11, SUB1, OLA1, FBXO28, MAPRE1, EIF2AK3, DMXL1, ZFAND5, ATP2A2, CBX3, TCEA1, CXCL3, NFE2L2, MYSM1, EFR3A, ROCK2, NFYB, TMEM33, HSDL2, CCNC, SIKE1, PDIA6, SLC26A2, RESF1,
HOOK3, AFTPH, BAG2, ZNF146, NUS1, KLHL42, DUSP1, TMEM167A, CD24, FOXN2, TPT1, GRSF1, SPOPL, CEP290, CPNE3, RHOBTB3, PRELID3B, PNISR, GLS, EGR1, VPS13C, RASA1, SCARB2, WDR89, ROCK1,
KIF15, ATP2C1, ATP13A3, PPP1R15A, CD164, EPB41L5, DPY19L4, CCDC93, TMF1, YWHAZ, SLC25A36, ITGB1, HSP90B2P, YWHAQ, TMTC3, SMC5, POLR3F, LMAN1, NEK7, TLCD4, NOL11, SMC3, RFK, PAQR3, SCOC,
XPO1, PHIP, GABPA, OSBPL8, KRCC1, LIN7C, SOWAHC, PLAU, CCNL1, UHMK1, PTAR1, IL6, TFAM, TAOK1, IL6ST, IPO8, UACA, TMED7, NOMO3, SERF1A, SLC39A10, ANLN, LBR, PRPF40A, CPD,
DDX3X, NAPB, GFPT1, H3-5, PMAIP1, UPF2, FANCM, XPOT, NMD3, ERBIN, GOPC, UBA6, PARPBP, TMX3, EDN1, SLMAP, SINHCAF, SUZ12, KRR1, CAPZA2, PPP4R3B, HSPD1, KLF6, RANBP2, H3-3A,
HSPA1A, WASHC4, NUDT21, MIER1, USP34, HSPA8, DEPDC1, ABCD3, ARF4, ABCB10, RBM18, SETSIP, COPB1, ITGAV, POC1B-GALNT4, NFYA, NEMF, QKI, SENP6, ARID4B, ZRANB2, SET, HSP90B1, COPS2, BRWD3,
USP12, REEP3, CCN1, KIF11, C4B, MAD2L1, HNRNPU, CGGBP1, BHLHE40, KATNAL1, KITLG, CSNK1G3, SYNCRIP, KRAS, MAP3K2, TFPI2, HSPA4L, TMED7-TICAM2, FCHO2, FRS2, BMI1, ATRX, CCDC88A, CPSF2, NAA15,
SELENOI, SKIL, RBM26, SPAST, SLC7A11, CCN2, MCFD2, ZMYM1, SIRT1, ZDHHC17, CASP8AP2, EEIG2, RYBP, CLVS1, GNG10, RNF145, CEP55, MECOM, ANKRD26, SBNO1, RAB2A, JUN, APPL1, SLC5A3, DNAJB11,
CLDN12, DUSP4, EXOC5, MALT1, CDC50A, SERBP1, MTDH, WAPL, POLR2J, PSMD12, GNB4, PRKAR1A, PDS5A, CALM2, RBMS1, CLCN3, DNM1L, CAV2, BIRC2, FAR1, DDX18, IPO7, LARP4, GTF2H2C, ARL5A,
CDC42, TPP2, ANKRD50, TMEM64, HNRNPA2B1, DNAJA1, ERRFI1, LEPROTL1, SRSF11, IREB2, RPAP3, CCDC66, ZNF24, ACBD3, ZNF664, TMEM39A, UBE2K, CEP295, TM9SF3, DMXL2, GOLGA4, TASOR, AASDHPPT, SACM1L, MELK,
SRP9, NCAPG

Study: PMC8365519
